# HATs acetylate histones

Organism: Homo sapiens
Source: miEAA, miRPathDB Reactome mature

microRNAs (30):
hsa-miR-8057 hsa-miR-127-5p hsa-miR-5693 hsa-miR-6756-5p hsa-miR-34a-5p hsa-miR-6745 hsa-miR-760 hsa-miR-615-3p hsa-miR-629-5p hsa-miR-6748-5p hsa-miR-4507 hsa-miR-1180-3p hsa-miR-6766-5p hsa-miR-4483 hsa-miR-146a-3p hsa-miR-193b-3p hsa-miR-6802-5p hsa-miR-1238-5p hsa-miR-1293 hsa-miR-92b-5p hsa-miR-4766-5p hsa-miR-92a-3p hsa-miR-652-3p hsa-miR-1276 hsa-miR-4758-5p
hsa-miR-6839-3p hsa-miR-296-3p hsa-miR-6822-3p hsa-miR-3940-5p hsa-miR-363-5p
